crescentic glomerulonephritis
Mus musculus, Rat Genome Database disease ontology annotations

A syndrome of the kidney that is characterized by a rapid loss of renal function involving severe injury to the kidneys' glomeruli, with many of the glomeruli containing characteristic glomerular crescents (crescent-shaped scars).

Identifier: DOID:13139
Synonyms: RPGN
Parent terms: is a acute proliferative glomerulonephritis; is a syndrome; is a rapidly progressive glomerulonephritis
Evidence codes: IMP mutant phenotype; ISO sequence orthology

Genes annotated directly (18):
- Ccl3 (C-C motif chemokine ligand 3): ISO PMID:17898087; ISO PMID:18846416
- Jund (jun D proto-oncogene, AP-1 transcription factor subunit): ISO PMID:18443593
- Fcgr3 (Fc receptor, IgG, low affinity III): ISO PMID:16482158
- Cd40 (CD40 antigen): IMP PMID:14569091
- Mmp12 (matrix metallopeptidase 12): ISO PMID:12626598; ISO PMID:20488952
- Ccl2 (C-C motif chemokine ligand 2): ISO PMID:8903512 | treatment, ISO PMID:17314328
- Magi2 (membrane associated guanylate kinase, WW and PDZ domain containing 2): ISO PMID:28539383
- Ackr1 (atypical chemokine receptor 1): ISO PMID:11012889
- Cd40lg (CD40 ligand): treatment, IMP PMID:14569091
- Il1b (interleukin 1 beta): ISO PMID:19959716
- Csf1r (colony stimulating factor 1 receptor): treatment, ISO PMID:23408165
- Stat6 (signal transducer and activator of transcription 6): IMP PMID:21985369
- Ccr5 (C-C motif chemokine receptor 5): ISO PMID:11012889
- Il1rn (interleukin 1 receptor antagonist): treatment, ISO PMID:7637259
- Mtor (mechanistic target of rapamycin kinase): ISO PMID:21403644
- Mmp3 (matrix metallopeptidase 3): ISO PMID:11095647
- Tlr9 (toll-like receptor 9): severity, IMP PMID:20847283
- Mmp9 (matrix metallopeptidase 9): ISO PMID:16046515
